Organism: Mus musculus
Source: Gene Ontology annotations
Aspect: molecular function
Evidence codes: IBA biological aspect of ancestor; IDA direct assay; IEA electronic annotation; IMP mutant phenotype; ISO sequence orthology; ISS sequence or structural similarity

Genes annotated directly (14):
- Prkar1a: enables, ISS; IBA; ISO; IEA
- Prkar2a: enables, IBA; ISO
- Rapgef4 (Rap guanine nucleotide exchange factor (GEF) 4): enables, IDA PMID:18660803; ISO; IEA
- Popdc2 (popeye domain containing 2): enables, IDA PMID:22354168; IBA
- Popdc3 (popeye domain containing 3): enables, IDA PMID:22354168; IBA
- Pde2a (phosphodiesterase 2A, cGMP-stimulated): enables, IMP PMID:15210692; ISO
- Rapgefl1 (Rap guanine nucleotide exchange factor (GEF)-like 1): enables, IEA
- Pde4a: enables, IEA; ISO
- Hcn1 (hyperpolarization activated cyclic nucleotide gated potassium channel 1): enables, IDA PMID:22006928; IEA; ISO
- Cnbd2 (cyclic nucleotide binding domain containing 2): enables, IDA PMID:24339785; IBA
- Cngb1 (cyclic nucleotide gated channel beta 1): enables, ISS; ISO; IEA
- Prkar2b: enables, IBA; ISO; IEA
- Popdc1: enables, IDA PMID:22354168; IBA
- Prkar1b: enables, IBA; ISO; IEA

Genes annotated directly: enables, ISO (4):
Pde1c, Pde4b, Pde4d, Rapgef3

Genes annotated directly: enables, ISS; IEA; ISO (4):
- Cnga1 (cyclic nucleotide gated channel alpha 1)
- Nme3 (NME/NM23 nucleoside diphosphate kinase 3)
- Rapgef2 (Rap guanine nucleotide exchange factor (GEF) 2)
- Pde10a (phosphodiesterase 10A)

GO term: cAMP binding
Binding to cAMP, the nucleotide cyclic AMP (adenosine 3',5'-cyclophosphate).
Identifier: GO:0030552
Synonyms: 3',5' cAMP binding; 3',5'-cAMP binding; adenosine 3',5'-cyclophosphate binding; cyclic AMP binding
Parent terms: is a cyclic nucleotide binding; is a adenyl ribonucleotide binding; is a anion binding
